Organism: Danio rerio
Source: Alliance of Genome Resources disease annotations
Evidence codes: IEA electronic annotation

Associated genes (3):
- ar (androgen receptor): marker via orthology, IEA based on Ar (Rno) | implicated via orthology, IEA based on AR (Hsa), Ar (Mmu)
- kat7a (lysine acetyltransferase 7a): marker via orthology, IEA based on KAT7 (Hsa)
- kat7b (lysine acetyltransferase 7b): marker via orthology, IEA based on KAT7 (Hsa)

Disease: androgen insensitivity syndrome
A disorder of sexual development that is characterized by the inability of the cell to respond to androgens in individuals with a karyotype of 46,XY resulting in female physical traits but male genetic makeup.
Identifier: DOID:4674
Synonyms: AIS; androgen insensitivity syndromes; androgen receptor deficiency; Androgen Resistance Syndrome; androgen resistance syndromes; AR Deficiencies
Parent terms: is a X-linked monogenic disease; is a disorder of sexual development; is a syndrome; is a 46, XY Disorders of Sex Development
Child terms with annotated genes: partial androgen insensitivity syndrome (1)
